# dTTP biosynthetic process

Organism: Arabidopsis thaliana
Source: Gene Ontology annotations
Aspect: biological process
Evidence codes: IBA biological aspect of ancestor; IEA electronic annotation

The chemical reactions and pathways resulting in the formation of dTTP, deoxyribosylthymine triphosphate.

Genes annotated directly (1):
- ZEU1 (P-loop containing nucleoside triphosphate hydrolases superfamily protein): involved in, IBA; IEA

Identifier: GO:0006235
Synonyms: dTTP anabolism; dTTP biosynthesis; dTTP formation; dTTP synthesis
Parent terms: is a deoxyribonucleoside triphosphate biosynthetic process; is a pyrimidine deoxyribonucleoside triphosphate biosynthetic process; is a pyrimidine deoxyribonucleotide biosynthetic process; is a dTTP metabolic process
